# anisindione

Organism: Homo sapiens
Source: DSigDB
Evidence: approved drug, ChEMBL activity

Targets (2):
- TP53 (tumor protein p53): Potency 12589.3 nM; Potency 10000.0 nM
- SMN2 (survival of motor neuron 2, centromeric): Potency 3981.1 nM
